NEK2 (NIMA related kinase 2)
Homo sapiens, KEA3, NetworKIN library

Content: substrates predicted by NetworKIN

Predicted substrates (132):
- ALMS1 (ALMS1 centrosome and basal body associated protein)
- ANAPC1 (anaphase promoting complex subunit 1)
- ANAPC10 (anaphase promoting complex subunit 10)
- ANAPC2 (anaphase promoting complex subunit 2)
- ANAPC4 (anaphase promoting complex subunit 4)
- ANAPC5 (anaphase promoting complex subunit 5)
- ANAPC7 (anaphase promoting complex subunit 7)
- APBA2 (amyloid beta precursor protein binding family A member 2)
- APC (APC regulator of Wnt signaling pathway)
- ASPM (assembly factor for spindle microtubules)
- AURKA (aurora kinase A)
- AURKB (aurora kinase B)
- BNIP2 (BCL2 interacting protein 2)
- BRCA1 (BRCA1 DNA repair associated)
- BUB1 (BUB1 mitotic checkpoint serine/threonine kinase)
- BUB1B (BUB1 mitotic checkpoint serine/threonine kinase B)
- BUB3 (BUB3 mitotic checkpoint protein)
- CCNA2 (cyclin A2)
- CCNB1 (cyclin B1)
- CCNB2 (cyclin B2)
- CDC16 (cell division cycle 16)
- CDC20 (cell division cycle 20)
- CDC23 (cell division cycle 23)
- CDC26 (cell division cycle 26)
- CDCA3 (cell division cycle associated 3)
- CDCA8 (cell division cycle associated 8)
- CDK5RAP2 (CDK5 regulatory subunit associated protein 2)
- CENPC (centromere protein C)
- CENPE (centromere protein E)
- CENPT (centromere protein T)
- CENPV (centromere protein V)
- CEP135 (centrosomal protein 135)
- CEP152 (centrosomal protein 152)
- CEP164 (centrosomal protein 164)
- CEP192 (centrosomal protein 192)
- CEP41 (centrosomal protein 41)
- CEP43 (centrosomal protein 43)
- CEP55 (centrosomal protein 55)
- CEP57 (centrosomal protein 57)
- CEP72 (centrosomal protein 72)
- CEP76 (centrosomal protein 76)
- CETN2 (centrin 2)
- CHEK1 (checkpoint kinase 1)
- CKAP5 (cytoskeleton associated protein 5)
- CLASP1 (cytoplasmic linker associated protein 1)
- CLIP1 (CAP-Gly domain containing linker protein 1)
- CNTRL (centriolin)
- CPAP (centrosome assembly and centriole elongation protein)
- CROCC (ciliary rootlet coiled-coil, rootletin)
- CSNK1D (casein kinase 1 delta)
- CSNK1E (casein kinase 1 epsilon)
- DCTN1 (dynactin subunit 1)
- DCTN2 (dynactin subunit 2)
- DHX38 (DEAH-box helicase 38)
- DLGAP5 (DLG associated protein 5)
- DTL (denticleless E3 ubiquitin protein ligase adapter)
- DYNC1H1 (dynein cytoplasmic 1 heavy chain 1)
- DYNC1I1 (dynein cytoplasmic 1 intermediate chain 1)
- DYNC1I2 (dynein cytoplasmic 1 intermediate chain 2)
- DYNC1LI1 (dynein cytoplasmic 1 light intermediate chain 1)
- ERCC6L (ERCC excision repair 6 like DNA helicase)
- ESPL1 (extra spindle pole bodies like 1, separase)
- FANCI (FA complementation group I)
- FBXO5 (F-box protein 5)
- FRY (FRY microtubule binding protein)
- FZR1 (fizzy and cell division cycle 20 related 1)
- GTSE1 (G2 and S-phase expressed 1)
- HMGA2 (high mobility group AT-hook 2)
- INCENP (inner centromere protein)
- KIF11 (kinesin family member 11)
- KIF14 (kinesin family member 14)
- KIF15 (kinesin family member 15)
- KIF20A (kinesin family member 20A)
- KIF22 (kinesin family member 22)
- KIF2C (kinesin family member 2C)
- KIF4A (kinesin family member 4A)
- MAD1L1 (mitotic arrest deficient 1 like 1)
- MAD2L1 (mitotic arrest deficient 2 like 1)
- MAPK1 (mitogen-activated protein kinase 1)
- MAPRE1 (microtubule associated protein RP/EB family member 1)
- MCM5 (minichromosome maintenance complex component 5)
- MELK (maternal embryonic leucine zipper kinase)
- MKI67 (marker of proliferation Ki-67)
- NCAPD2 (non-SMC condensin I complex subunit D2)
- NCAPG (non-SMC condensin I complex subunit G)
- NCAPH (non-SMC condensin I complex subunit H)
- NDC80 (NDC80 kinetochore complex component)
- NEDD1 (NEDD1 gamma-tubulin ring complex targeting factor)
- NEK2 (NIMA related kinase 2)
- NINL (ninein like)
- NPM1 (nucleophosmin 1)
- NUF2 (NUF2 component of NDC80 kinetochore complex)
- NUP107 (nucleoporin 107)
- NUP160 (nucleoporin 160)
- NUP85 (nucleoporin 85)
- NUSAP1 (nucleolar and spindle associated protein 1)
- OFD1 (OFD1 centriole and centriolar satellite protein)
- OIP5 (Opa interacting protein 5)
- PBK (PDZ binding kinase)
- PCM1 (pericentriolar material 1)
- PCNT (pericentrin)
- PLK1 (polo like kinase 1)
- PLK4 (polo like kinase 4)
- PPM1G (protein phosphatase, Mg2+/Mn2+ dependent 1G)
- PPP1CC (protein phosphatase 1 catalytic subunit gamma)
- PPP1R2 (protein phosphatase 1 regulatory inhibitor subunit 2)
- PPP2R1A (protein phosphatase 2 scaffold subunit Aalpha)
- PRC1 (protein regulator of cytokinesis 1)
- PRKAR2B (protein kinase cAMP-dependent type II regulatory subunit beta)
- PSEN1 (presenilin 1)
- PTTG1 (PTTG1 regulator of sister chromatid separation, securin)
- RAD21 (RAD21 cohesin complex component)
- RAD51AP1 (RAD51 associated protein 1)
- RANGAP1 (Ran GTPase activating protein 1)
- RHOB (ras homolog family member B)
- SEH1L (SEH1 like nucleoporin)
- SGO1 (shugoshin 1)
- SGO2 (shugoshin 2)
- SMC1A (structural maintenance of chromosomes 1A)
- SPAG5 (sperm associated antigen 5)
- SPC24 (SPC24 component of NDC80 kinetochore complex)
- SUGT1 (SGT1 assembly cochaperone of MIS12 kinetochore complex)
- TERF1 (telomeric repeat binding factor 1)
- TOP2A (DNA topoisomerase II alpha)
- TPR (translocated promoter region, nuclear basket protein)
- TPX2 (TPX2 microtubule nucleation factor)
- TTK (TTK protein kinase)
- TUBGCP3 (tubulin gamma complex component 3)
- TUBGCP6 (tubulin gamma complex component 6)
- XPO1 (exportin 1)
- ZW10 (zw10 kinetochore protein)
- ZWILCH (zwilch kinetochore protein)
